# ZNF189 (zinc finger protein 189)

Organism: Homo sapiens
Source: ChEA3, ARCHS4 co-expression library
Content: the 300 genes whose expression follows the factor's most closely across public RNA-seq samples

Co-expressed genes (300):
ZNF502, ZNF441, RANP5, ARID5B, MARCHF7, DCTN5, SLF2, CHCHD4P3, MAP4K3, TTC3P1, DOCK1, RBBP6, ZFP3, THAP12, ANKRD13C, VPS13A, RHOU, ANGPTL6, EVI2A, RAPGEF2, RAPGEF5, ZIC2, DDHD1, WDFY3, QKI,
AKAP11, MAN1A1, ACSL4, NUDT4, SMARCA1, FMNL2, DDX17, TRIP12, AKT3, UNC5C, PANK3, MRPS21P8, PEX5L, TUB, TAOK1, SORT1, HECTD1, UBR3, IL6ST, FAM13B, SPA17, PEG3, SOS2, ARHGAP21, LRP6,
RPS15, RALGAPA1, PSD3, SECISBP2L, USP34, ZCCHC9, SPTBN1, TMEM181, NHP2, ZFP62, ROCK2, MACF1, NDP, ATP8A1, PFN1, RNF217, RPS26P24, SUMO2P16, APRT, WAC, HSPE1P6, HLF, PSMA7, RANBP2, SPAG9,
AFF4, DOP1A, GRSF1, ZC3H11A, AGFG1, DST, ZFYVE16, FAU, LMBRD2, ANK2, SRSF6, SH3BGRL3, CAMSAP2, BLTP1, ABCD1P5, ZBTB18, RPS6KC1, DMXL1, FEM1B, PRELID1, PCNX1, ITGAV, ATP9A, NUFIP2, CLTC,
RPL18, DICER1, PREPL, TMOD2, RPS14, TRIM2, DHCR24, LONP2, SERF2, ATP2B1, UQCR11, RNF111, GOLGB1, BIRC6, CHCHD2, LAMP2, MPDZ, CFL1, APC, RPS19, SHTN1, SNRPD2, STRN, CELF2, ARHGAP5,
RAP2A, UNC80, APOB, PTPRM, FMR1, TP53BP1, TRMT112, TM9SF3, RPL18A, RPL36, SMAD4, GRIN2B, PRUNE2, PPP1CA, GLUD1, ELOB, ZNF263, MAP6D1, SNRPC, PLCB1, PRKAR1A, POLR2L, PJA2, RPS6KA3, PTAR1,
ANAPC11, AURKAIP1, SNRPB, FAM168A, FER, KIDINS220, SIRT1, PLP1, SLC2A13, NOSIP, DNAJC13, PAFAH1B1, LPGAT1, TPMTP2, MED13L, SESN3, ECPAS, FGF6, MKLN1, LSM11, RPLP1, RRM2P2, LSM7, FNDC3B, COPE,
NDUFA11, KIF1B, NUDC, LNX2, GUCY1A2, CLASP2, MRPS34, COX4I1, TRIM60P10Y, NMTRS-TGA3-1, IGHD1-1, IGHD1-14, IGHD1-20, IGHD1-26, IGHD1-7, IGHD1OR15-1A, IGHD1OR15-1B, IGHD2-21, IGHD4-11, IGHD4-17, IGHD4-23, IGHD4-4, IGHD4OR15-4A, IGHD4OR15-4B, IGHD5-12,
IGHD5-18, IGHD5-24, IGHD5-5, IGHD5OR15-5A, IGHD5OR15-5B, IGHD6-13, IGHD6-19, IGHD6-25, IGHD6-6, IGHD7-27, IGHVIII-22-2, TRBD1, TRDD1, TRDD2, TRDD3, UHMK1, MAP2, ELOCP4, NCKAP1, CBX3P9, IGHD3OR15-3A, IGHD3OR15-3B, LSM4, ELOCP13, TSPY21P,
PRKACG, GPM6B, SPRED1, ST8SIA3, BCL2L2, TSPY16P, NF1, POLR2E, LAMTOR4, YWHAEP2, SERINC1, ATP5MG, SCARB2, KRTAP5-14P, TIMM13, CFI, GPC6, TCAF1, GLS, SIVA1, TTC21B, GALNT1, BMPR2, IGHD2OR15-2A, IGHD2OR15-2B,
YWHAG, MTND3P3, LRP1B, SPTAN1, CERS6, TRAPPC5, RAD23B, BOLA2, ROMO1, CLPP, CHL1, ZNF69, CDY8P, KLHDC10, GNS, HIF1A, PDE4DIP, CIB1, HS2ST1, ELOCP9, OSBPL9P4, ABCA5, ARL5B, RC3H2, PAXBP1,
KIF13A, EML5, DENND11, NME2, LIFR, PTPRD, PIK3C2A, NOP10, RIN2, AP2S1, MRPL55, GRIN2A, B2M, CDC50A, RPL8, ICE1, SORCS3, ARF1, OSBPL8, TMEM132D, ARPC1B, RPS5, PHF10, CADM2, EHBP1
